Organism: Homo sapiens
Source: GenCC gene-disease validity submissions

Genes (1):
- CIB2 (calcium and integrin binding family member 2): limited (unknown, Labcorp Genetics (formerly Invitae)) PMID:23023331 PMID:30459346; definitive (autosomal recessive, G2P) PMID:18505454 PMID:23023331

Disease: Usher syndrome type 1J
Identifier: MONDO:0013935
